# CCU codon-amino acid adaptor activity

Organism: Candida dubliniensis CD36
Source: Gene Ontology annotations
Aspect: molecular function
Evidence codes: ISM sequence model

A triplet codon-amino acid adaptor activity that recognizes a CCU codon.

Genes annotated directly (1):
- tP(AGG)1: enables, ISM PMID:9023104

Identifier: GO:0033421
Synonyms: CCT codon-amino acid adaptor activity
Parent terms: is a triplet codon-amino acid adaptor activity
